holoprosencephaly 5
Rattus norvegicus, Alliance of Genome Resources disease annotations

A holoprosencephaly that has material basis in heterozygous mutation in the ZIC2 gene on chromosome 13q32.

Identifier: DOID:0110878
Synonyms: HPE5; ZIC2-RELATED CONDITION
Parent terms: is a autosomal dominant disease; is a holoprosencephaly
Evidence codes: IEA electronic annotation

Associated genes (1):
- Zic2 (Zic family zinc finger 2): implicated via orthology, IEA based on ZIC2 (Hsa), Zic2 (Mmu)
